Organism: Danio rerio
Source: FishEnrichr library GO Biological Process 2018
Set type: genes annotated to a Gene Ontology biological process

Genes (13):
- ngs (notochord granular surface)
- mib1 (MIB E3 ubiquitin protein ligase 1)
- noto (notochord homeobox)
- fstl1b (follistatin like 1b)
- dla (deltaA)
- cav3 (caveolin 3)
- bmp4 (bone morphogenetic protein 4)
- tbxta (T-box transcription factor Ta)
- lama1 (laminin subunit alpha 1)
- pacsin3 (protein kinase C and casein kinase substrate in neurons 3)
- cdh7a (cadherin 7a)
- fstl1a (follistatin like 1a)
- col15a1a (collagen, type XV, alpha 1a)

Gene list: notochord cell differentiation (GO:0060034)
